Organism: Homo sapiens
Source: Enrichr library GO Biological Process 2026
Set type: genes annotated to a Gene Ontology biological process
Resource: http://www.geneontology.org/

Genes (17):
PTGDR, ANKRD13C, CCL21, PTGER4, GNAS, SFRP1, PTGDR2, GNB1, GNG2, AKR1C3, PTGER2, AKR1C2, ADCY6, TNFSF4, CCL19, CCR7, PTGFR

Set: Cellular Response to Prostaglandin Stimulus (GO:0071379)
